GO term: negative regulation of osteoclast development
Species: Macaca mulatta
Database: Gene Ontology annotations
Description: Any process that stops, prevents or reduces the frequency, rate or extent of osteoclast development.
Identifier: GO:2001205
Synonyms: negative regulation of osteoclast cell development
Parent terms: is a negative regulation of osteoclast differentiation; is a regulation of osteoclast development
Regulates: negatively regulates osteoclast development
Aspect: biological process
Evidence codes: IEA electronic annotation; ISS sequence or structural similarity

Genes annotated directly (3):
- FBN1 (fibrillin 1): involved in, IEA
- LILRB1 (leukocyte immunoglobulin like receptor B1): involved in, ISS
- FBXW7 (F-box and WD repeat domain containing 7): involved in, IEA
